Cell type: B cell, Spleen
Species: Mus musculus
Database: CellMarker 2.0
Cell Ontology: CL:0000236
Papers: CSF-1 receptor-mediated differentiation of a new type of monocytic cell with B cell-stimulating activity: its selective dependence on IL-34. Journal of leukocyte biology 2013 (PMID 24052571) | Massively parallel single-cell RNA-seq for marker-free decomposition of tissues into cell types. Science (New York, N.Y.) 2014 (PMID 24531970) | Differential Response of B Cells to an Immunogen, a Mitogen and a Chemical Carcinogen in a Mouse Model System. Asian Pacific journal of cancer prevention : APJCP 2018 (PMID 29373896) | A sulfonamide sialoside analog for targeting Siglec-8 and -F on immune cells. Journal of the American Chemical Society 2019 (PMID 31460762) | Discrete populations of isotype-switched memory B lymphocytes are maintained in murine spleen and bone marrow. Nature communications 2020 (PMID 32444631) | Joint probabilistic modeling of single-cell multi-omic data with totalVI. Nature methods 2021 (PMID 33589839) | LncRNA00492 is required for marginal zone B-cell development. Immunology 2021 (PMID 34435359) | Dysregulated Immunometabolism Is Associated with the Generation of Myeloid-Derived Suppressor Cells in Staphylococcusaureus Chronic Infection. Journal of innate immunity 2021 (PMID 34763332)
Tissue: Spleen
Condition: normal

Marker genes (29):
- Rgs1 (regulator of G-protein signaling 1): single-cell sequencing (PMID 24531970)
- Usp18 (ubiquitin specific peptidase 18): single-cell sequencing (PMID 24531970)
- Cd38 (CD38 antigen): experiment (PMID 32444631)
- Cd79a (CD79A antigen (immunoglobulin-associated alpha)): experiment (PMID 34763332)
- Cd19 (CD19 antigen): experiment (PMID 32444631, 34763332)
- Pax5 (paired box 5): experiment (PMID 32444631)
- Ifit3b (interferon-induced protein with tetratricopeptide repeats 3B): reported as I830012O16Rik; single-cell sequencing (PMID 24531970)
- Isg20 (interferon-stimulated protein): single-cell sequencing (PMID 24531970)
- Cd69 (CD69 antigen): single-cell sequencing (PMID 24531970)
- Ifit1 (interferon-induced protein with tetratricopeptide repeats 1): single-cell sequencing (PMID 24531970)
- Ifit3 (interferon-induced protein with tetratricopeptide repeats 3): single-cell sequencing (PMID 24531970)
- Ifit2 (interferon-induced protein with tetratricopeptide repeats 2): single-cell sequencing (PMID 24531970)
- Ms4a1 (membrane-spanning 4-domains, subfamily A, member 1): experiment (PMID 33589839)
- Rsad2 (radical S-adenosyl methionine domain containing 2): single-cell sequencing (PMID 24531970)
- Fas (Fas cell surface death receptor): experiment (PMID 24052571, 34788600)
- Fcer1g (Fc receptor, IgE, high affinity I, gamma polypeptide): reported as CD23; experiment (PMID 34435359)
- Cd74 (CD74 antigen (invariant polypeptide of major histocompatibility complex, class II antigen-associated)): experiment (PMID 34763332)
- Isg15 (ISG15 ubiquitin-like modifier): single-cell sequencing (PMID 24531970)
- Parp14 (poly (ADP-ribose) polymerase family, member 14): single-cell sequencing (PMID 24531970)
- Oasl1 (2'-5' oligoadenylate synthetase-like 1): single-cell sequencing (PMID 24531970)
- Mx1 (MX dynamin-like GTPase 1): single-cell sequencing (PMID 24531970)
- Igtp (interferon gamma induced GTPase): single-cell sequencing (PMID 24531970)
- Ifi47 (interferon gamma inducible protein 47): single-cell sequencing (PMID 24531970)
- Irgm1 (immunity-related GTPase family M member 1): single-cell sequencing (PMID 24531970)
- Cxcl10 (C-X-C motif chemokine ligand 10): single-cell sequencing (PMID 24531970)
- Ptprc (protein tyrosine phosphatase receptor type C): reported as B220; company (PMID ); experiment (PMID 32444631, 34435359, 34788600)
- Cd79b (CD79B antigen): experiment (PMID 34763332)
- Cr2 (complement receptor 2): reported as CD21; experiment (PMID 34435359)
- Irf7 (interferon regulatory factor 7): single-cell sequencing (PMID 24531970)
